CD14
Homo sapiens, Harmonizome dataset Pathway Commons Protein-Protein Interactions

CD14 molecule. The protein encoded by this gene is a surface antigen that is preferentially expressed on monocytes/macrophages. It cooperates with other proteins to mediate the innate immune response to bacterial lipopolysaccharide. Alternative splicing results in multiple transcript variants encoding the same protein. [provided by RefSeq, Mar 2010] (NCBI Entrez Gene Database, 929)

Link: http://www.ncbi.nlm.nih.gov/gene/929
Set type: interacting protein
Association: protein-protein associations from low-throughput or high-throughput protein-protein interaction data
Measurement: association by data aggregation

Genes (55):
TLR4 VCAN UBE2D3 IRAK1 MAP3K7 SFTPA1 FSTL1 LY86 UBB TLR1 IRF3 UBC UBE2N TRAF3 SOCS1 LY96 ITGB2 DIP2A IRAK2 RPS27A ARFGAP3 DNM2 POLR2J BIRC3 UBE2D2
PLCG2 CD55 LBP IRAK4 PPP3R2 CASP8 RIPK3 TNFRSF1B CD180 UBE2V1 IRF7 HSPD1 TRAF6 PTPN11 DNM3 SIGIRR GJB2 IRAK3 MYD88 UBA52 TIRAP UBE2D1 SARM1 LGALS3BP BGN
TLR2 BIRC2 LTF TLR3 DNM1
